# regulation of cell cycle G1/S phase transition

Organism: Homo sapiens
Source: miEAA, miRPathDB GO Biological process mature

microRNAs (111):
hsa-miR-6838-5p, hsa-miR-15b-5p, hsa-miR-145-5p, hsa-miR-18a-5p, hsa-miR-125b-5p, hsa-miR-148a-3p, hsa-miR-34a-5p, hsa-miR-6797-5p, hsa-miR-5706, hsa-miR-21-5p, hsa-miR-363-3p, hsa-miR-34a-3p, hsa-miR-6826-5p, hsa-miR-130a-3p, hsa-miR-203a-5p, hsa-miR-503-5p, hsa-miR-6798-5p, hsa-miR-5681a, hsa-miR-146a-5p, hsa-miR-451a, hsa-miR-24-3p, hsa-miR-7109-5p, hsa-miR-29b-3p, hsa-miR-1207-5p, hsa-miR-429,
hsa-miR-138-5p, hsa-miR-32-5p, hsa-miR-4447, hsa-miR-96-5p, hsa-miR-92b-3p, hsa-miR-301a-5p, hsa-miR-185-5p, hsa-miR-155-5p, hsa-miR-181b-5p, hsa-miR-1-5p, hsa-miR-193b-3p, hsa-miR-103a-3p, hsa-miR-663a, hsa-miR-7845-5p, hsa-miR-646, hsa-miR-3659, hsa-miR-4782-5p, hsa-miR-6887-5p, hsa-miR-3191-5p, hsa-miR-184, hsa-miR-126-3p, hsa-miR-29a-3p, hsa-miR-20b-5p, hsa-miR-449a, hsa-miR-200b-3p,
hsa-miR-152-3p, hsa-miR-10b-5p, hsa-miR-200c-3p, hsa-miR-124-3p, hsa-miR-27a-5p, hsa-miR-27a-3p, hsa-miR-301b-3p, hsa-let-7a-3p, hsa-miR-492, hsa-miR-128-3p, hsa-miR-223-3p, hsa-miR-106b-5p, hsa-miR-98-5p, hsa-miR-376c-3p, hsa-miR-27b-3p, hsa-miR-3617-5p, hsa-miR-26a-5p, hsa-miR-935, hsa-miR-1249-5p, hsa-miR-519a-3p, hsa-miR-17-5p, hsa-miR-196b-5p, hsa-miR-4723-5p, hsa-miR-26b-5p, hsa-miR-34c-5p,
hsa-miR-367-3p, hsa-miR-16-5p, hsa-miR-494-3p, hsa-miR-708-5p, hsa-miR-519c-3p, hsa-miR-4472, hsa-miR-6789-5p, hsa-miR-155-3p, hsa-miR-497-5p, hsa-miR-25-3p, hsa-miR-19a-3p, hsa-miR-518c-3p, hsa-miR-19b-3p, hsa-miR-191-5p, hsa-miR-182-5p, hsa-miR-195-5p, hsa-miR-20a-5p, hsa-miR-15a-5p, hsa-miR-206, hsa-miR-92a-3p, hsa-miR-130b-3p, hsa-miR-574-3p, hsa-miR-135a-5p, hsa-miR-106a-5p, hsa-miR-328-5p,
hsa-miR-125a-5p, hsa-miR-23b-3p, hsa-miR-99a-5p, hsa-miR-95-3p, hsa-miR-141-3p, hsa-miR-200a-3p, hsa-miR-181a-5p, hsa-miR-6885-5p, hsa-miR-424-5p, hsa-miR-29c-3p, hsa-miR-300
